CD93
Homo sapiens, miEAA, NPInter mature

microRNAs (4):
- hsa-miR-149-3p
- hsa-miR-3180-3p
- hsa-miR-146b-3p
- hsa-miR-146a-3p
